monoatomic anion homeostasis
Homo sapiens, Gene Ontology annotations

Any process involved in the maintenance of an internal steady state of monoatomic anions within an organism or cell. Monatomic anions (also called simple anions) are anions consisting of exactly one atom.

Identifier: GO:0055081
Parent terms: is a monoatomic ion homeostasis
Child terms with annotated genes: intracellular monoatomic anion homeostasis (8); chloride ion homeostasis (11)
Aspect: biological process
Evidence codes: IEA electronic annotation

Genes annotated directly (2):
- CPS1 (carbamoyl-phosphate synthase 1): involved in, IEA
- OTC (ornithine transcarbamylase): involved in, IEA

Further genes annotated to more specific terms (11):
CA12, FASLG, KCNE3, KCNQ1, SLC12A2, SLC12A4, SLC12A5, SLC12A6, STK39, TBXAS1, WNK4
